aldehyde dehydrogenase [NAD(P)+] activity (GO:0004030)
Homo sapiens, miEAA, GO Annotations indirect mature

microRNAs (65):
- hsa-let-7a-3p
- hsa-let-7b-3p
- hsa-let-7f-1-3p
- hsa-let-7f-2-3p
- hsa-miR-1-3p
- hsa-miR-103a-3p
- hsa-miR-107
- hsa-miR-1185-1-3p
- hsa-miR-1185-2-3p
- hsa-miR-1224-5p
- hsa-miR-124-3p
- hsa-miR-1245a
- hsa-miR-1255a
- hsa-miR-1255b-5p
- hsa-miR-1304-5p
- hsa-miR-145-5p
- hsa-miR-148b-3p
- hsa-miR-152-5p
- hsa-miR-15a-5p
- hsa-miR-15b-5p
- hsa-miR-16-5p
- hsa-miR-182-3p
- hsa-miR-187-5p
- hsa-miR-195-5p
- hsa-miR-2110
- hsa-miR-329-3p
- hsa-miR-335-5p
- hsa-miR-3605-5p
- hsa-miR-362-3p
- hsa-miR-3915
- hsa-miR-3928-3p
- hsa-miR-3941
- hsa-miR-424-5p
- hsa-miR-4271
- hsa-miR-4468
- hsa-miR-4476
- hsa-miR-4533
- hsa-miR-4638-5p
- hsa-miR-4652-3p
- hsa-miR-4689
- hsa-miR-4725-3p
- hsa-miR-4765
- hsa-miR-4789-5p
- hsa-miR-4802-3p
- hsa-miR-497-5p
- hsa-miR-597-3p
- hsa-miR-603
- hsa-miR-6077
- hsa-miR-615-3p
- hsa-miR-640
- hsa-miR-6757-3p
- hsa-miR-6780b-5p
- hsa-miR-6790-3p
- hsa-miR-6821-3p
- hsa-miR-6838-5p
- hsa-miR-6840-3p
- hsa-miR-6858-5p
- hsa-miR-6876-5p
- hsa-miR-6894-5p
- hsa-miR-7-5p
- hsa-miR-8079
- hsa-miR-8485
- hsa-miR-9-5p
- hsa-miR-942-3p
- hsa-miR-98-3p
